microRNA set: Teddm1b
Species: Mus musculus
Database: miEAA, miRTarBase mature

microRNAs (4):
mmu-miR-139-5p, mmu-miR-3089-5p, mmu-miR-374b-5p, mmu-miR-546
